Organism: Homo sapiens
Source: miEAA, NPInter precursor

microRNAs (1):
- hsa-mir-107

microRNA set: hsa-mir-335
